# hereditary sensory and autonomic neuropathy type 8

Organism: Danio rerio
Source: Alliance of Genome Resources disease annotations
Evidence codes: IEA electronic annotation

A hereditary sensory and autonomic neuropathy characterized by congenital insensitivity to pain and decreased sweating and tear production that has material basis in homozygous mutation in the PRDM12 gene on chromosome 9q34.

Associated genes (2):
- prdm12a (PR domain containing 12a): implicated via orthology, IEA based on PRDM12 (Hsa)
- prdm12b (PR domain containing 12b): implicated via orthology, IEA based on PRDM12 (Hsa)

Identifier: DOID:0070153
Synonyms: CONGENITAL INSENSITIVITY TO PAIN-HYPOHIDROSIS SYNDROME; hereditary sensory and autonomic neuropathy, type VIII; HSAN8; HSAN VIII; PRDM12-RELATED CONDITION
Parent terms: is a hereditary sensory and autonomic neuropathy; is a autosomal recessive disease; is a Congenital Pain Insensitivity
